response to axon injury (GO:0048678)
Caenorhabditis elegans, WormEnrichr library GO Biological Process 2018

Set type: genes annotated to a Gene Ontology biological process

Genes (14):
pmk-3, mig-10, fkh-9, efa-6, svh-2, unc-34, mlk-1, mkk-4, svh-1, dlk-1, cebp-1, ced-10, tph-1, hif-1
